microRNA: cfa-miR-8869
Species: Canis lupus familiaris
Database: miRDB v6.0
Method: targets predicted by MirTarget, scored from 50 to 100; a score above 80 is most likely real

Predicted targets, score 80 to 90 (38):
- BCOR (BCL6 corepressor)
- C8H14orf119 (chromosome 8 C14orf119 homolog)
- CALY (calcyon neuron specific vesicular protein)
- CDKAL1 (CDK5 regulatory subunit associated protein 1 like 1)
- CHADL (chondroadherin like)
- CIRSR (corepressor of RBPJ and splicing regulator)
- CREBRF (CREB3 regulatory factor)
- CS (citrate synthase)
- DNAJC5B (DnaJ heat shock protein family (Hsp40) member C5 beta)
- ETAA1 (ETAA1 activator of ATR kinase)
- FBXW11 (F-box and WD repeat domain containing 11)
- GABRP (gamma-aminobutyric acid type A receptor subunit pi)
- GIMAP4 (GTPase, IMAP family member 4)
- HMGB1 (high mobility group box 1)
- HS3ST5 (heparan sulfate-glucosamine 3-sulfotransferase 5)
- IKBIP (IKBKB interacting protein)
- ISM1 (isthmin 1)
- KCNA3 (potassium voltage-gated channel subfamily A member 3)
- MIA2 (MIA SH3 domain ER export factor 2)
- NEBL (nebulette)
- NR1D2 (nuclear receptor subfamily 1 group D member 2)
- NUP42 (nucleoporin 42)
- OSTM1 (osteoclastogenesis associated transmembrane protein 1)
- PEG10 (paternally expressed 10)
- PELI1 (pellino E3 ubiquitin protein ligase 1)
- POLR3K (RNA polymerase III subunit K)
- PTAR1 (protein prenyltransferase alpha subunit repeat containing 1)
- RAB11FIP2 (RAB11 family interacting protein 2)
- SGO2 (shugoshin 2)
- SHTN1 (shootin 1)
- SSB (small RNA binding exonuclease protection factor La)
- SVIP (small VCP interacting protein)
- SYDE1 (synapse defective Rho GTPase homolog 1)
- TECRL (trans-2,3-enoyl-CoA reductase like)
- TLCD3A (TLC domain containing 3A)
- TRA2A (transformer 2 alpha homolog)
- ZBTB43 (zinc finger and BTB domain containing 43)
- ZWINT (ZW10 interacting kinetochore protein)

Predicted targets, score 90 to 100 (11):
ARMC2, CACYBP, MAGI3, RICTOR, CCPG1, ASXL2, MBNL3, TRPC3, ZBTB41, CEP57, PDE3B

Transcript models since retired from RefSeq, score 80 or more (70):
XM_014115866 XM_005623479 XM_005637931 XM_014110483 XM_537472 XM_005615963 XM_005615250 XM_014111124 XM_014121537 XM_005638156 XM_005641248 XM_005615249 XM_539089 XM_005632275 XM_005615254 XM_014118228 XM_014110904 XM_537997 XM_014110485 XM_014115864 XM_014111760 XM_005615251 XM_005622295 XM_535940 XM_005615252
XM_014113126 XM_005627724 XM_549041 XM_014113128 XM_014113124 XM_014121700 XM_005640071 XM_014119055 XM_005638432 XM_014117157 XM_014117158 XM_014111123 XM_005638431 XM_014110864 XM_014107323 XM_014121483 XM_005627685 XM_014118865 XM_533554 XM_014118125 XM_014112766 XM_014109167 XM_005640069 XM_014113011 XM_005615256
XM_014110484 XM_014117997 XM_014119968 XM_014111841 XM_847417 XM_539528 XM_005638434 XM_005640068 XM_005619218 XM_014111561 XM_005641249 XM_014119967 XM_014118227 XM_005638430 XM_003431985 XM_014111840 XM_005640070 XM_005640258 XM_014113012 XM_536680
